immunodeficiency 63
Rattus norvegicus, Rat Genome Database disease ontology annotations

A T cell and NK cell immunodeficiency characterized by increased numbers but impaired differentiation of NK cells, T cell abnormalities, recurrent infections, and abnormal immune pathway activation resulting in lymphoid proliferation, dermatitis, enteropathy, and hypergammaglobulinemia that has material basis in homozygous or compound heterozygous mutation in the IL2RB gene on chromosome 22q12.3.

Identifier: DOID:0111997
Synonyms: CD122 deficiency; IL2RB deficiency; IL2RB-RELATED CONDITION; IMD63; Immunodeficiency 63 with Lymphoproliferation and Autoimmunity; interleukin 2 receptor, beta, deficiency of
Parent terms: is a autosomal recessive disease; is a T cell and NK cell immunodeficiency
Evidence codes: ISO sequence orthology

Genes annotated directly (1):
- Il2rb (interleukin 2 receptor subunit beta): ISO from OMIM; ISO from ClinVar PMID:25741868
